abnormal circulating ketone body level
Mus musculus (genes given as human orthologs), Harmonizome dataset MPO Gene-Phenotype Associations

aberrant amount of acetoacetate, 3-hydroxybutyrate (beta-hydroxybutyrate) and/or acteone in the blood, which are produced by fatty acid and carbohydrate metabolism and seen in conditions such as starvation and diabetes mellitus (Mammalian Phenotype Ontology, MP_0003457)

Link: http://www.informatics.jax.org/searches/Phat.cgi?id=MP:0003457
Set type: phenotype
Association: gene-phenotype associations from phenotyping studies of knockout mice
Measurement: association by various assays depending on phenotype

Genes (43):
ACACB ACOT13 ADCYAP1 AGRP APOC3 ARRDC3 BAG3 BCAT2 CD36 CIDEC CLTRN EDN2 EPM2A FFAR3 FGF21 GCK GLIS3 GPAM HADH HNF4A HPRT1 INS INSR KLB KLF15
MGLL NCOR1 OXCT1 PCK1 PDK4 PEX11A PLIN1 PPARA RGS16 SCD SLC27A5 SLC2A4 SOD2 SREBF1 TNKS TSC1 TXNIP ZBTB20
